positive regulation of prostaglandin secretion
Homo sapiens, Harmonizome dataset GO Biological Process Annotations

Any process that activates or increases the frequency, rate or extent of the regulated release of a prostaglandin from a cell. (Gene Ontology, GO_0032308)

Link: http://amigo.geneontology.org/amigo/term/GO:0032308
Set type: biological process
Association: gene-biological process associations from curated gene annotations
Measurement: association by literature curation

Genes (11):
PLA2G10 EDN1 OXT MAP2K6 MIF IL1B MAPK9 TNFSF11 P2RX7 P2RX4 TNFRSF11A
